Organism: Homo sapiens
Source: HGNC gene groups

Members (1):
- ADGRV1 (adhesion G protein-coupled receptor V1)

Gene group: Adhesion G protein-coupled receptors, subfamily V (ADGRV)
Identifier: HGNC group 919
Parent terms: subgroup of Adhesion G protein-coupled receptors (ADGR)
